Organism: Mus musculus
Source: Enrichr library MGI Mammalian Phenotype Level 4 2024
Set type: genes associated with a phenotype
Resource: http://www.informatics.jax.org/

Genes (20):
Pkd1, Lrrk1, Fos, Nlrp3, Csf1, Slc37a4, Col2a1, Ifitm5, Hivep3, Col11a1, Ackr1, Hspg2, Clcn7, Ctsk, Runx2, Tcirg1, Src, Ncor2, Fgr, Igf2

Gene list: Abnormal Bone Marrow Cavity Morphology MP:0000065
